# mRNA processing

Organism: Canis lupus familiaris
Source: Gene Ontology annotations
Aspect: biological process
Further genes annotated only to more specific terms: 357
Evidence codes: IBA biological aspect of ancestor; IEA electronic annotation

Any process involved in the conversion of a primary mRNA transcript into one or more mature mRNA(s) prior to translation into polypeptide.

Genes annotated directly (3):
- NUDT21 (nudix hydrolase 21): involved in, IBA; IEA
- SRRM4 (serine/arginine repetitive matrix 4): involved in, IBA; IEA
- WTAP (WT1 associated protein): involved in, IBA; IEA

Genes annotated directly: involved in, IEA (65):
A0A8I3NJH8, A0A8I3NP67, A0A8I3PB68, A0A8I3PWM5, A0A8I3PWT6, A0A8I3Q3X7, ADARB1, ALKBH5, BCAS2, CASC3, CBLL1, CHD8, CHERP, DBR1, ERN1, ERN2, GPATCH1, HNRNPA2B1, HNRNPL, HNRNPLL, LOC119868495, LOC478184, LOC492024, LSM1, LSM2,
METTL14, METTL16, METTL3, NSUN2, NXF1, PCIF1, PRKACA, PRMT9, PRPF3, PRPF38B, PTBP1, PTBP2, PTBP3, QKI, RBBP6, RBM23, RBM25, RBM39, RNASEL, SF3A1, SF3A2, SFSWAP, SMN, SMNDC1, SON,
SRRM1, SSU72, SUGP1, SUGP2, THOC2, THOC7, TRMT10C, TRMT6, TRMT61A, U2AF2, U2SURP, USP39, VIRMA, XRN2, YTHDC1

Genes annotated directly: involved in, IBA (5):
A0A8I3PDN4, A0A8I3Q3B3, A0A8I3Q4U9, DDX42, LOC607384

Identifier: GO:0006397
Parent terms: is a RNA processing; is a mRNA metabolic process
Child terms with annotated genes: mRNA splicing, via spliceosome (338); 7-methylguanosine mRNA capping (8); mRNA 3'-end processing (38); mRNA splicing, via endonucleolytic cleavage and ligation (2); mitochondrial mRNA processing (2)
